Set: CAMK1 human kinase ARCHS4 coexpression
Species: Homo sapiens
Database: Enrichr library ARCHS4 Kinases Coexp
Set type: genes whose expression correlates most with the named gene across public RNA-seq samples
Resource: http://amp.pharm.mssm.edu/archs4

Genes (299):
COL23A1, CAPG, MGLL, MRAS, ITGB2, PLA2G7, HK3, SLC37A2, RAPGEF1, GNAI2, HEXA, FUT2BP, VSIG4, CPVL, C1QC, IL17RA, LHFPL2, RNASE6, KCNJ5-AS1, CXCL16, RNF130, STX4, EPB41L3, TLR2, BRI3,
SIGLEC9, NPC2, VAV1, UBTD1, PLEKHM2, TMEM51, LACC1, FTH1, TPP1, NAGA, SLAMF8, SIGLEC7, CD86, GAS7, SNAI3, HMOX1, MMP9, CCL2, FAM20C, CD68, EEPD1, LGMN, RNASEK-C17orf49, SLC15A3, TBXAS1,
BID, OCSTAMP, ATP6V0D1, CTSZ, EMP3, TNFRSF1B, STAB1, GPX1, ENG, KIR2DL3, ZYX, EFHD2, PDE1B, CTSL, CEBPA, TNFSF13, CH507-9B2.1, NINJ1, GRN, MSR1, LRRC25, PLXND1, ANKH, LGALS9, RPS6KA1,
SNX8, PLA2G15, OSCAR, CD163, SIGLEC1, ADORA3, RAB5C, P2RY6, PILRA, TOMM20P2, TRPM2, HLX, VMO1, TFE3, METRNL, RNASE1, CMKLR1, SPHK1, FCGR3A, CTD-2192J16.22, MAP7D1, ABHD12, NAGK, PLEKHO1, CD4,
RAB20, SIRPA, TPRA1, IKBKB, CYBB, PRSS36, PIK3R5, AIF1, LILRB2, VASH1, EMILIN2, HSD3B7, CSTB, PPM1M, FPR3, EYS, LILRB4, FCRL6, CCR5, TNFSF12, WBP2, PNPLA6, AP2S1, FTL, GPNMB,
CSF1R, GM2A, PRKCD, LILRA6, CALHM2, ADA2, FKBP15, IL4I1, PDE4A, IL18BP, CD163L1, IRF5, USF2, LACTB, GAA, SPI1, TOM1, FCGRT, AHRR, SLC11A1, CYBA, RAB7B, TWF2, CCL7, MCRIP2,
PLEKHO2, SLC43A2, FOLR2, MRC1, AGAP3, PSAP, TOLLIP, SLC26A11, CTSS, CLEC5A, FCGR2B, CEBPB, STK40, SLC31A2, NRROS, ATP6AP1, MERTK, CTSA, GLMP, MMP19, KCNK13, C1QA, SH3TC1, CCR1, CTSD,
SLC2A6, TMEM150B, IGSF6, KCNQ1, LAIR1, CD300LB, MS4A7, SLC36A1, LILRB1, AP1B1, KCNAB2, PTAFR, RNH1, MOB3C, DPP7, KIAA0930, ARSA, ATP6V0D2, ABCD1, SLCO2B1, PDXK, RGCC, ZMYND15, PLAUR, CSF2RA,
CYTH4, HPCAL1, MCOLN1, P2RY11, ITGAX, MAN2B1, DOK1, HCK, CARD9, NFKBIE, ARRB2, C3AR1, ATP6V0B, OGFR, MS4A4A, GRINA, RENBP, CLCN7, NLRC4, ACP2, MGAT1, CST3, NCF2, RAB3IL1, KCNN4,
DAGLA, LRP3, LAMP1, CTSB, FUCA1, SRC, MYO9B, RASAL1, ATOSB, PPIF, FCER1G, ABHD8, ITGAM, CD84, IFNGR2, NPL, TYROBP, S100A4, NR1H3, FERMT3, PPARD, C5AR1, ATP6V1B2, LIMK1, ARPC4,
HEXB, NELFE, LIPA, ASAH1, TBC1D2, ZNF385A, SLC7A7, SEMA6B, SLC66A2, MSC, CD14, ARHGAP31, ABR, LILRB5, VAC14, SLC8B1, OAZ1, LAPTM5, PLD3, ACP5, THBD, SQOR, SLC16A3, PI4K2A, CAPZB,
CD180, TYMP, ATP6V0C, ARAP1, MAFB, IFI30, RPL37AP1, AP2A2, TCIRG1, ADAP2, CREG1, DNASE2, TRPV2, GRB2, LST1, SLC49A3, GPR84, CD300C, TSPAN4, LY96, CYP27A1, PHETA1, TGFB1, GPR68
